Synaptic Signaling (GO:0099536)
Homo sapiens, Enrichr library GO Biological Process 2026

Set type: genes annotated to a Gene Ontology biological process
Resource: http://www.geneontology.org/

Genes (17):
- CALB2 (calbindin 2)
- DAG1 (dystroglycan 1)
- DMD (dystrophin)
- DRP2 (dystrophin related protein 2)
- DTNA (dystrobrevin alpha)
- DTNB (dystrobrevin beta)
- DYTN (dystrotelin)
- GRID1 (glutamate ionotropic receptor delta type subunit 1)
- GRID2 (glutamate ionotropic receptor delta type subunit 2)
- GRM1 (glutamate metabotropic receptor 1)
- KCMF1 (potassium channel modulatory factor 1)
- RAB3GAP2 (RAB3 GTPase activating non-catalytic protein subunit 2)
- SGCE (sarcoglycan epsilon)
- SGCZ (sarcoglycan zeta)
- SNTA1 (syntrophin alpha 1)
- SNTG1 (syntrophin gamma 1)
- UTRN (utrophin)
